# Memory T cell, Peripheral blood, Hepatocellular Cancer

Organism: Homo sapiens
Source: CellMarker 2.0
Tissue: Peripheral blood
Condition: Hepatocellular Cancer

Marker genes (1):
- CD45RO: experiment (PMID 33145436)

Cell Ontology: CL:0000813
Papers: The identification and functional analysis of CD8+PD-1+CD161+ T cells in hepatocellular carcinoma. NPJ precision oncology 2020 (PMID 33145436)
